# regulation of protein import into nucleus

Organism: Homo sapiens
Source: Gene Ontology annotations
Aspect: biological process
Evidence codes: IDA direct assay; IEA electronic annotation; IMP mutant phenotype; ISS sequence or structural similarity

Any process that modulates the frequency, rate or extent of movement of proteins from the cytoplasm to the nucleus.

Genes annotated directly (5):
- CHP1 (calcineurin like EF-hand protein 1): involved in, IEA
- BMP4 (bone morphogenetic protein 4): acts upstream of or within, IDA PMID:22529382
- CHP2 (calcineurin like EF-hand protein 2): involved in, IEA
- NUP58 (nucleoporin 58): involved in, IEA
- TGFB1 (transforming growth factor beta 1): involved in, ISS

Shown not to apply (1):
TPR

Further genes annotated to more specific terms (47):
- HYAL2 (hyaluronidase 2)
- MAVS (mitochondrial antiviral signaling protein)
- SMAD3 (SMAD family member 3)
- EP300 (EP300 lysine acetyltransferase)
- APOD (apolipoprotein D)
- YWHAB (tyrosine 3-monooxygenase/tryptophan 5-monooxygenase activation protein beta)
- HCLS1 (hematopoietic cell-specific Lyn substrate 1)
- CDK1 (cyclin dependent kinase 1)
- PIK3R1 (phosphoinositide-3-kinase regulatory subunit 1)
- PRKD1 (protein kinase D1)
- FERMT1 (FERM domain containing kindlin 1)
- FAM170A (family with sequence similarity 170 member A)
- IPO5 (importin 5)
- PIK3R2 (phosphoinositide-3-kinase regulatory subunit 2)
- CD36 (CD36 molecule (CD36 blood group))
- TRIM28 (tripartite motif containing 28)
- TARDBP (TAR DNA binding protein)
- AKT1 (AKT serine/threonine kinase 1)
- ZPR1 (ZPR1 zinc finger)
- SIRT6 (sirtuin 6)
- MDFIC (MyoD family inhibitor domain containing)
- CDH1 (cadherin 1)
- YWHAE (tyrosine 3-monooxygenase/tryptophan 5-monooxygenase activation protein epsilon)
- UBR5 (ubiquitin protein ligase E3 component n-recognin 5)
- BAG3 (BAG cochaperone 3)
- EFCAB7 (EF-hand calcium binding domain 7)
- JUP (junction plakoglobin)
- HDAC3 (histone deacetylase 3)
- RBM22 (RNA binding motif protein 22)
- SUFU (SUFU negative regulator of hedgehog signaling)
- DMAP1 (DNA methyltransferase 1 associated protein 1)
- LEP (leptin)
- JAK2 (Janus kinase 2)
- ECT2 (epithelial cell transforming 2)
- HSP90AA1 (heat shock protein 90 alpha family class A member 1)
- SUMO1 (small ubiquitin like modifier 1)
- CABP1 (calcium binding protein 1)
- TPR (translocated promoter region, nuclear basket protein)
- XBP1 (X-box binding protein 1)
- UFM1 (ubiquitin fold modifier 1)
- RAN (RAN, member RAS oncogene family)
- RAB23 (RAB23, member RAS oncogene family)
- ZIC1 (Zic family zinc finger 1)
- ZC3H12A (zinc finger CCCH-type containing 12A)
- PRKCD (protein kinase C delta)
- FLNA (filamin A)
- NFKBIA (NFKB inhibitor alpha)

Identifier: GO:0042306
Synonyms: regulation of protein import into cell nucleus; regulation of protein transport from cytoplasm to nucleus; regulation of protein-nucleus import
Parent terms: is a regulation of intracellular protein transport; is a regulation of nucleocytoplasmic transport; is a regulation of protein localization to nucleus
Regulates: regulates protein import into nucleus
Child terms with annotated genes: positive regulation of protein import into nucleus (36); negative regulation of protein import into nucleus (14)
